Organism: Homo sapiens
Source: Enrichr library Virus-Host PPI P-HIPSTer 2020
Set type: human proteins that interact, or are predicted to interact, with a virus or viral protein
Resource: http://phipster.org/

Genes (49):
- DNAJC21 (DnaJ heat shock protein family (Hsp40) member C21)
- CDK2 (cyclin dependent kinase 2)
- PPP2R1A (protein phosphatase 2 scaffold subunit Aalpha)
- DNAJC13 (DnaJ heat shock protein family (Hsp40) member C13)
- HSCB (HscB mitochondrial iron-sulfur cluster cochaperone)
- GRB2 (growth factor receptor bound protein 2)
- STAT3 (signal transducer and activator of transcription 3)
- DNAJC22 (DnaJ heat shock protein family (Hsp40) member C22)
- DNAJB12 (DnaJ heat shock protein family (Hsp40) member B12)
- DNAJB14 (DnaJ heat shock protein family (Hsp40) member B14)
- DNAJC8 (DnaJ heat shock protein family (Hsp40) member C8)
- HYOU1 (hypoxia up-regulated 1)
- DNAJC18 (DnaJ heat shock protein family (Hsp40) member C18)
- UBC (ubiquitin C)
- HSPA8 (heat shock protein family A (Hsp70) member 8)
- APP (amyloid beta precursor protein)
- P08107
- COPB1 (coat protein complex I subunit beta 1)
- ING3 (inhibitor of growth family member 3)
- DNAJC14 (DnaJ heat shock protein family (Hsp40) member C14)
- TEX14 (testis expressed 14, intercellular bridge forming factor)
- GLRA1 (glycine receptor alpha 1)
- ALB (albumin)
- DNAJA1 (DnaJ heat shock protein family (Hsp40) member A1)
- NEDD8 (NEDD8 ubiquitin like modifier)
- DNAJA3 (DnaJ heat shock protein family (Hsp40) member A3)
- PPP2R1B (protein phosphatase 2 scaffold subunit Abeta)
- ESR1 (estrogen receptor 1)
- SNX6 (sorting nexin 6)
- KALRN (kalirin RhoGEF kinase)
- DNAJC1 (DnaJ heat shock protein family (Hsp40) member C1)
- SQSTM1 (sequestosome 1)
- NPM1 (nucleophosmin 1)
- DNAJB8 (DnaJ heat shock protein family (Hsp40) member B8)
- MAX (MYC associated transcriptional regulator X)
- BAG3 (BAG cochaperone 3)
- HSPA4 (heat shock protein family A (Hsp70) member 4)
- HSPA5 (heat shock protein family A (Hsp70) member 5)
- CTNNB1 (catenin beta 1)
- SPTBN4 (spectrin beta, non-erythrocytic 4)
- CUL3 (cullin 3)
- YWHAQ (tyrosine 3-monooxygenase/tryptophan 5-monooxygenase activation protein theta)
- YWHAZ (tyrosine 3-monooxygenase/tryptophan 5-monooxygenase activation protein zeta)
- H2AX (H2A.X variant histone)
- SUMO2 (small ubiquitin like modifier 2)
- DNAJB5 (DnaJ heat shock protein family (Hsp40) member B5)
- STAT1 (signal transducer and activator of transcription 1)
- EP300 (EP300 lysine acetyltransferase)
- DNAJC19 (DnaJ heat shock protein family (Hsp40) member C19)

Gene list: Human polyomavirus 10 small t antigen
